Organism: Mus musculus
Source: Matrisome Project master list (Naba et al. 2012, PMID:22159717)

Members (165):
Anxa1, Anxa10, Anxa11, Anxa13, Anxa2, Anxa3, Anxa4, Anxa5, Anxa6, Anxa7, Anxa8, Anxa9, C1qa, C1qb, C1qc, C1ql1, C1ql2, C1ql3, C1ql4, C1qtnf1, C1qtnf2, C1qtnf3, C1qtnf4, C1qtnf5, C1qtnf6,
C1qtnf7, C1qtnf9, Cd209a, Cd209b, Cd209d, Clcf1, Clec10a, Clec11a, Clec12a, Clec12b, Clec14a, Clec18a, Clec1a, Clec1b, Clec2d, Clec2e, Clec2g, Clec2h, Clec2i, Clec2j, Clec2l, Clec3a, Clec3b, Clec4a1, Clec4a2,
Clec4a3, Clec4a4, Clec4b1, Clec4b2, Clec4d, Clec4e, Clec4f, Clec4g, Clec4n, Clec5a, Clec7a, Clec9a, Colec10, Colec11, Colec12, Cspg4, Cspg5, Elfn1, Elfn2, Emcn, Fcna, Fcnb, Frem1, Frem2, Frem3,
Gpc1, Gpc2, Gpc3, Gpc4, Gpc5, Gpc6, Grem1, Grifin, Hpx, Itln1, Itlnb, Lgals1, Lgals12, Lgals2, Lgals3, Lgals4, Lgals6, Lgals7, Lgals8, Lgals9, Lgalsl, Lman1, Lman1l, Mbl1, Mbl2,
Muc1, Muc13, Muc15, Muc16, Muc17, Muc19, Muc2, Muc20, Muc21, Muc4, Muc5ac, Muc5b, Muc6, Mucl1, Ovgp1, Parm1, Plxdc1, Plxdc2, Plxna1, Plxna2, Plxna3, Plxna4, Plxnb1, Plxnb2, Plxnb3,
Plxnc1, Plxnd1, Prol1, Reg1, Reg2, Reg3a, Reg3b, Reg3d, Reg3g, Reg4, Sdc1, Sdc2, Sdc3, Sdc4, Sema3a, Sema3b, Sema3c, Sema3d, Sema3e, Sema3f, Sema3g, Sema4a, Sema4b, Sema4c, Sema4d,
Sema4f, Sema4g, Sema5a, Sema5b, Sema6a, Sema6b, Sema6c, Sema6d, Sema7a, Sfta2, Sftpa1, Sftpb, Sftpc, Sftpd, Zpld2

Category: ECM-affiliated Proteins
Parent terms: is a Matrisome-associated
